Signature: Viral_Fan05_45genes
Species: Homo sapiens
Database: GeneSigDB
Description: Figure 2. Hierarchical clustering of 40 statistically differentially expressed genes between KSHV-positive  EBV-positive PELs (three cell lines)  KSHV-positive  EBV-negative PELs (three cell lines)  and KSHV-negative  EBV-positive lymphomatous effusions (3 cell lines).
Tissue: Viral
Study organism: Human
Platform: affy_U133A
Source paper: PMID 15613351, Figure21

Genes (8):
- DEF6 (DEF6 guanine nucleotide exchange factor)
- TRIM22 (tripartite motif containing 22)
- PAWR (pro-apoptotic WT1 regulator)
- TPM1 (tropomyosin 1)
- GALNT3 (polypeptide N-acetylgalactosaminyltransferase 3)
- PON2 (paraoxonase 2)
- EIF4EBP1 (eukaryotic translation initiation factor 4E binding protein 1)
- ARF5 (ARF GTPase 5)
